Compound: PD229393
Species: Homo sapiens
Database: Probes & Drugs

Targets (7):
- KMT2A (lysine methyltransferase 2A): biochemical pActivity 5.0
- MEN1 (menin 1): biochemical pActivity 5.0
- PHKA2 (phosphorylase kinase regulatory subunit alpha 2): biochemical pActivity 4.85
- ALDH1A1 (aldehyde dehydrogenase 1 family member A1): biochemical pActivity 6.3
- MAPT (microtubule associated protein tau): biochemical pActivity 4.72
- RAB9A (RAB9A, member RAS oncogene family): biochemical pActivity 5.55
- NPC1 (NPC intracellular cholesterol transporter 1): biochemical pActivity 5.45
